Pravastatin Action Pathway
Rattus norvegicus, SMPDB, Enrichment Map gene sets

Identifier: SMP0000089
Note: members projected from human orthologs

Genes (19):
Fdft1 Lipa Tm7sf2 Lss Mvd Fdps Soat1 Sqle Cyp51 Sc5d Acat2 Pmvk Msmo1 Idi1 Ebp Hmgcr Hsd17b7 Dhcr24 Ggps1
